Organism: Homo sapiens
Source: Enrichr library TISSUES Experimental 2025
Set type: genes or proteins expressed in a tissue or cell type
Resource: https://tissues.jensenlab.org/Search

Genes (1651):
A1BG, A2M, A2ML1, AAAS, AAGAB, ABCC5, ABCD4, ABCG4, ABHD17C, ABTB3, ACER3, ACO2, ACP5, ACVR1B, ADAD1, ADAM15, ADAM29, ADAM33, ADAMTS1, ADAMTS20, ADCY5, ADGRA2, ADGRE5, ADGRG3, ADGRG4,
ADGRG6, ADGRL2, ADIG, ADIPOR1, ADM, ADNP, AFF1, AFM, AFMID, AGBL1, AGFG1, AGMO, AGR2, AGRP, AHNAK2, AIG1, AIM2, AKAP12, AKAP13, AKIRIN2, ALAS1, ALAS2, ALG13, ALKBH5, ALLC,
AMBRA1, AMN, AMOTL2, ANGPTL1, ANGPTL6, ANK2, ANKH, ANKLE2, ANKRD11, ANKRD13D, ANKRD28, ANKRD30A, ANKRD33B, ANKRD34C, ANO2, ANTXR1, ANXA13, ANXA5, ANXA6, AP1B1, APBB3, APH1A, APLP2, APOA1, APOL3,
APP, APPBP2, APTX, AQP11, ARAF, ARHGAP15, ARHGAP26, ARHGAP5, ARHGEF2, ARHGEF3, ARHGEF38, ARID1B, ARID2, ARL13A, ARL15, ARL4C, ARMH3, ARRDC1, ARRDC3, ART4, ARV1, ASB15, ASCC1, ASDURF, ASIC2,
ASTL, ASXL1, ATF3, ATF7, ATF7IP, ATG101, ATG13, ATG4D, ATL3, ATMIN, ATP2A1, ATP5F1A, ATP5MC1, ATP5MC3, ATP5MJ, ATP6V0B, ATP6V0C, ATP6V0E1, ATRAID, AUP1, AXL, AZIN1, B3GNT3, B4GALT2, B4GALT3,
BAALC, BACE2, BARHL1, BATF2, BBS2, BCAP29, BCCIP, BCL9L, BEX4, BFAR, BHLHE23, BLOC1S1, BLOC1S2, BLOC1S6, BLTP1, BLZF1, BMAL2, BMP7, BNIPL, BPIFB1, BPIFB2, BPTF, BTAF1, BTBD2, BTBD6,
BTBD8, BTG2, BTG3, BUD23, C1GALT1, C1GALT1C1, C1QL2, C1QTNF2, C2CD4B, C4A, C4B, CA3, CA7, CABP1, CABP5, CACNB3, CACNB4, CACNG5, CALHM3, CAMK2N1, CAMKK2, CAMTA1, CAMTA2, CAND1, CAPN1,
CAPN7, CBLL1, CBY1, CCAR1, CCDC107, CCDC12, CCDC141, CCDC15, CCDC157, CCDC159, CCDC160, CCDC3, CCDC50, CCDC69, CCDC8, CCDC80, CCDC85A, CCDC85C, CCDC88C, CCDC9B, CCL18, CCL19, CCNB1IP1, CCND3, CCNDBP1,
CCNG2, CCNH, CCNK, CCNL2, CCR3, CCR9, CCT7, CD207, CD302, CD52, CD58, CD63, CDC16, CDC25C, CDC42EP1, CDC73, CDH20, CDH4, CDH9, CDHR4, CDK10, CDK2AP1, CDK2AP2, CDT1, CDYL,
CEACAM4, CEACAM7, CELF1, CELF2, CELSR3, CENPX, CEP20, CEP57, CEP72, CEPT1, CERT1, CES5A, CETN3, CFAP299, CFAP53, CH25H, CHFR, CHRAC1, CHRDL1, CHSY1, CHTOP, CIAO1, CIMIP2A, CINP, CIRSR,
CITED2, CKB, CKLF, CKM, CKMT1A, CKMT1B, CKMT2, CKS2, CLEC4D, CLIP4, CLPTM1L, CMIP, CMTM2, CNIH4, CNOT11, CNOT12, CNOT2, CNOT8, CNTD1, CNTF, COA1, COG5, COL13A1, COL14A1, COL6A1,
COL6A3, COL7A1, COLEC10, COMMD2, COMMD6, COPRS, COPS7B, COQ4, COX14, COX16, COX6A1, COX6A2, COX7A2L, COX7B, COXFA4L2, CPE, CPM, CPSF1, CPSF4L, CPVL, CPXM2, CRADD, CRELD1, CREM, CRIM1,
CRLS1, CRNN, CRY2, CSGALNACT1, CSNK1D, CSNK1G2, CSRNP1, CTDSP1, CTDSPL, CTDSPL2, CTNNAL1, CTR9, CTSK, CTSL, CTSS, CUEDC2, CUX2, CXCL12, CXCL16, CXCL17, CXCR4, CYB561A3, CYBA, CYP2C18, CYP3A5,
CYP4B1, CYREN, CYSTM1, CYTH1, CYTH2, CYTH3, DAB2IP, DALRD3, DCAF11, DCAF12, DCAF13, DCAF6, DCC, DCHS2, DCTN5, DDB1, DDB2, DDI1, DDIT3, DDIT4, DDR2, DDX10, DEDD, DEFB1, DEGS1,
DENND5A, DEPP1, DGAT2, DGCR2, DGUOK, DHRS3, DHX36, DHX38, DHX40, DHX9, DIO2, DIPK2A, DIRAS2, DIS3, DISP3, DLG5, DLX2, DLX3, DMAC2, DMPK, DMRT2, DNAH10, DNAJB6, DNASE1L1, DNASE2,
DPAGT1, DPH6, DRAXIN, DRC7, DRD1, DRICH1, DRP2, DSG3, DUSP14, DUSP15, DUSP22, DUSP5, DUSP6, DUSP7, DYM, DYNAP, DYNLL2, EBPL, ECRG4, EEF2K, EFCAB10, EFCAB14, EFCAB3, EFTUD2, EHD1,
EHD3, EHMT1, EI24, EIF3L, EIF4A2, EIF4E2, EIF4E3, ELAC2, ELF3, ELMO1, ELMO2, ELOVL5, ELOVL6, ELP5, EMC10, EMCN, EME1, EMP1, EN1, ENG, ENHO, ENO1, ENTPD8, EPB41L4B, EPGN,
EPHB6, EPHX1, EPHX3, EPS8, ERCC1, ERCC3, ERCC5, ESPL1, ESYT1, ETS1, ETS2, EVPL, EXOC5, EXT2, EYA2, EZH1, FAABTP, FAM107A, FAM120AOS, FAM177A1, FAM186A, FAM193B, FAM219B, FAM78B, FAM8A1,
FASTKD2, FAXDC2, FBH1, FBLIM1, FBLN2, FBN1, FBXL16, FBXL3, FBXL5, FBXO11, FBXO25, FBXO28, FBXO3, FBXO32, FBXO34, FBXO8, FBXO9, FBXW11, FBXW2, FBXW4, FCER1A, FCER1G, FCGR2A, FGA, FGFBP1,
FGFBP2, FGFR1OP2, FGG, FGL1, FGL2, FHIP1A, FIGN, FLACC1, FLNC, FNBP4, FOSB, FOXJ3, FOXN3, FOXO3, FRG1, FRMD4B, FRMPD4, FSD2, FSIP2, FSTL1, FSTL5, FXR2, FXYD5, FYRD1, FYTTD1,
FZD6, G6PC1, G6PC3, GABARAP, GABARAPL2, GABRB2, GADD45A, GADD45GIP1, GALNT1, GALNT11, GALNT15, GALNT2, GALNT3, GALNT8, GANC, GARIN6, GAS7, GASK1B, GATA4, GATA6, GATM, GCHFR, GCNT7, GCSAML, GDE1,
GFAP, GGA1, GGN, GGPS1, GJB3, GJC3, GJD4, GLCE, GLMP, GLYAT, GLYATL2, GMNC, GNG10, GNG11, GNPAT, GNPTAB, GOLGA7, GOLGA8A, GOLPH3L, GOLT1A, GON4L, GPAA1, GPAT4, GPATCH8, GPBP1L1,
GPR135, GPR139, GPR173, GPR31, GPR45, GPR87, GPS2, GRAMD2A, GREM1, GRHL3, GRK7, GRM5, GSC2, GSTA4, GTF2A2, GTF2B, GTF2F1, GTF2F2, GTF3A, GTF3C1, GTF3C2, GTPBP6, GUCD1, GVQW3, H2AP,
H2BW2, HAL, HAP1, HBA2, HBB, HBD, HBEGF, HBZ, HCAR2, HCFC1R1, HCLS1, HDAC7, HDX, HEATR9, HEG1, HESX1, HEY2, HLF, HMG20B, HMGN4, HMX2, HNF4G, HNRNPK, HNRNPU, HOXB1,
HPX, HS6ST1, HSBP1L1, HSF1, HSF4, HSP90AA1, HSPA14, HTATSF1, HTR1D, HTR1F, HTRA1, HYAL2, IARS1, IDH2, IDS, IER2, IFNGR1, IFRD2, IFT20, IFT43, IFT52, IGFBP2, IGFBP4, IGFL1, IGSF11,
IGSF22, IKZF2, IL10RB, IL2RG, IL6, ILF3, ILRUN, IMP4, INCA1, INO80E, INPP5K, INPPL1, INSIG1, INSRR, INTS3, INTS8, IP6K2, IPPK, IRAK1BP1, IRF1, IRF3, IRS4, ISCA1, ITGA5, ITGA9,
ITGB1BP1, ITGB2, ITIH2, ITIH5, ITIH6, ITM2C, ITPRID2, ITSN2, IVL, IZUMO3, JAM2, JDP2, JMJD8, JOSD1, JTB, KANK1, KANK2, KANK4, KANSL2, KATNBL1, KCNE1, KCNJ6, KCNQ3, KCTD1, KCTD12,
KCTD15, KCTD20, KCTD3, KCTD5, KDM2A, KDM3A, KDM3B, KDM4E, KHDC3L, KHDC4, KHDRBS3, KHNYN, KIAA1549, KIF14, KIF1B, KIF25, KITLG, KLF10, KLF13, KLF3, KLF4, KLF6, KLF8, KLHL14, KLHL2,
KLHL31, KLHL5, KLK12, KLK6, KMT2E, KMT5A, KMT5B, KPNB1, KRCC1, KREMEN1, KRIT1, KRT12, KRT13, KRT16, KRT2, KRT24, KRT26, KRT27, KRT28, KRT38, KRT40, KRT5, KRT6A, KRT6C, KRT71,
KRT72, KRT75, KRT84, KRTCAP2, KSR1, KXD1, LANCL3, LENEP, LENG8, LETMD1, LHFPL3, LHFPL6, LIN28A, LITAF, LKAAEAR1, LLPH, LMAN1L, LMBR1L, LMBRD1, LMNA, LMNB1, LMNTD1, LMOD2, LNP1, LOC102724023,
LOC102724428, LONP2, LPAR1, LPAR6, LRFN2, LRIT3, LRP10, LRP11, LRPPRC, LRRC18, LRRC26, LRRC42, LRRC73, LRRC74A, LRRC74B, LSM1, LSM10, LSM14B, LSP1, LSR, LTB4R, LTBR, LY6E, LYRM1, LYVE1,
LZTR1, LZTS3, MACO1, MAEA, MAGED1, MAGI1, MANBAL, MAP10, MAP2K4, MAP7, MAPK8IP1, MAPKAPK3, MAPKBP1, MARCHF10, MARCHF2, MARCHF6, MAST4, MAU2, MB, MBD3L1, MBD5, MBD6, MBNL2, MBTPS1, MCF2,
MCHR1, MCIDAS, MCM3AP, MCRS1, MCTP1, MDFIC, MDH2, MDK, MDM2, MEA1, MED11, MED13L, MED15, MED17, MED24, MED25, MED4, MED8, MEF2D, MEPCE, METRNL, METTL17, METTL23, METTL26, METTL3,
MEX3C, MFAP3L, MFSD1, MFSD11, MFSD6L, MICALL1, MICU1, MIF4GD, MIMS2, MINK1, MKKS, MKNK1, MKRN1, MLLT10, MLXIP, MMP1, MMP24, MMP7, MOAP1, MOB3A, MON1B, MORF4L1, MORF4L2, MOXD1, MPPE1,
MPV17, MREG, MRFAP1, MRFAP1L1, MRGPRD, MROH6, MRPL1, MRPL16, MRPL20, MRPL23, MRPL32, MRPL4, MRPL52, MRPL55, MRPS11, MRPS15, MRPS21, MRPS22, MRPS23, MRPS33, MRPS35, MRTFB, MS4A4A, MS4A6A, MSMP,
MSRA, MSRB2, MSTN, MTFR1, MTIF2, MTIF3, MTMR10, MTMR12, MTMR14, MTMR2, MTRES1, MTSS1, MTSS2, MTUS1, MTUS2, MUC20, MVK, MYBPC1, MYEOV, MYF5, MYH11, MYH13, MYH14, MYH2, MYH6,
MYH7, MYH7B, MYH8, MYLIP, MYO19, MYOD1, NAA20, NAAA, NABP1, NAGK, NCAPH2, NCBP2, NCK2, NCOA1, NCOA2, NDFIP1, NDFIP2, NDN, NDST2, NDUFA9, NDUFAF3, NDUFS1, NEB, NEFH, NEUROG2,
NFATC2IP, NFIL3, NFIX, NFX1, NFYB, NFYC, NID1, NINJ1, NIPAL1, NIPAL2, NKIRAS2, NLRP11, NMD3, NOAZFP, NOBOX, NODAL, NOL7, NOP14, NOP16, NOP53, NPIPA2, NPIPA5, NPIPA8, NPIPA9, NR1D2,
NR2F2, NR4A1, NR5A2, NRIP3, NRSN1, NSA2, NSD1, NSMCE2, NTAN1, NTN3, NTN4, NUAK2, NUDT9, NUMA1, NUP50, NUPR1, NUTM1, NWD1, NXPH1, NYAP2, OARD1, OAS2, OAZ3, OBP2A, OCIAD2,
OGDHL, OGN, OIP5, OPCML, OR10Z1, OR1Q1, OR4C3, OR51T1, OR5T3, ORMDL1, ORMDL2, ORMDL3, OSBPL8, OSER1, OTP, OTUD6A, OVOL1, OXER1, PABIR2, PAF1, PAICS, PAQR8, PARL, PARP10, PAX3,
PCDHB12, PCF11, PCGF3, PCMTD1, PCMTD2, PDCD6IP, PDCL2, PDE11A, PDZD9, PDZRN3, PEMT, PER1, PER3, PEX14, PFKM, PGLYRP3, PGM5, PHACTR3, PHAX, PHB1, PHF14, PHF19, PHF23, PHF5A, PI3,
PIAS1, PIAS3, PIGK, PIGL, PIH1D1, PIK3C3, PIP5K1A, PITX1, PKIA, PKP1, PKP3, PLAAT4, PLAGL1, PLD4, PLEKHB2, PLEKHF2, PLEKHG3, PLEKHG6, PLEKHM2, PLEKHO1, PLK3, PLOD1, PLPP1, PLRG1, PLSCR4,
PMPCA, PNMA1, PNPLA2, POGK, POGZ, POLD2, POLD4, POLE4, POLGARF, POLR2J, POLR2L, POLR3E, POMP, PORCN, PPIG, PPIL2, PPP1R3B, PPP1R8, PPP4R3A, PQBP1, PRDM14, PRDX1, PRELID1, PRELP, PREPL,
PRKX, PRP4K, PRPH2, PRR13, PRR7, PRSS22, PSCA, PSKH1, PSMB7, PSMD11, PSMD13, PSMD2, PTCH2, PTF1A, PTN, PTOV1, PTP4A1, PTPRM, PTPRZ1, PTS, PUM2, PURG, PVRIG, PWP1, PXDC1,
PXT1, PYGB, PYGM, QKI, QRICH1, RAB23, RAB28, RAB3GAP1, RAB5IF, RAET1E, RAET1L, RAMP2, RAPGEF1, RAPGEF2, RAPGEF5, RAPGEFL1, RARG, RARRES2, RASAL1, RASAL2, RASL12, RB1, RBBP8NL, RBCK1, RBIS,
RBL2, RBM10, RBM22, RBM26, RBM34, RBPJ, RBPMS2, RCHY1, RCOR2, RCOR3, RDH10, REEP3, REPIN1, RERE, RERG, RESP18, RETREG2, RETREG3, RFX5, RGS1, RGS12, RGS2, RHBDF1, RHBDL1, RHNO1,
RHOBTB3, RHOV, RHPN2, RIDA, RIMKLB, RMDN3, RMP64, RNASE9, RNASEK, RND3, RNF139, RNF141, RNF19B, RNF217, RNF41, RNPEP, ROMO1, RPAP3, RPL22L1, RPL37, RPL7L1, RPP21, RPRD1A, RPS3, RPS6KB2,
RPSA, RRAGD, RRP7A, RSPH14, RSRC2, RSRP1, RTF1, RTF2, RTL8A, RTL8C, RTP2, RTP3, RXRB, S100A12, S100Z, S1PR3, SALL1, SAMHD1, SAP30BP, SARAF, SAT2, SAV1, SAXO5, SC5D, SCGB1D1,
SCMH1, SCN1A, SCOC, SCTR, SCUBE3, SCYL1, SDC2, SDF2, SEC11C, SEC22C, SEC23A, SECISBP2L, SELENBP1, SELENOK, SELENOW, SEMA4A, SENP2, SENP6, SEPTIN5, SERINC2, SERINC5, SERPINA3, SERPINB3, SERPINE2, SERTAD2,
SERTAD3, SESN1, SESTD1, SFRP1, SFRP2, SFT2D1, SGMS1, SGMS2, SGPL1, SGPP2, SH2B1, SH2B2, SH2D4B, SH3RF2, SHISA6, SIAH2, SIGLEC8, SIGLECL1, SINHCAF, SIVA1, SKAP2, SLBP, SLC17A3, SLC20A2, SLC22A24,
SLC24A3, SLC25A12, SLC25A25, SLC25A28, SLC25A36, SLC25A39, SLC25A46, SLC2A4, SLC2A4RG, SLC35A4, SLC35A5, SLC35B1, SLC35B2, SLC35C1, SLC35F4, SLC35H1, SLC38A2, SLC39A11, SLC39A9, SLC3A2, SLC40A1, SLC41A3, SLC4A1, SLC4A9, SLC51B,
SLC66A2, SLC66A3, SLC68A1, SLC6A14, SLC6A7, SLC6A8, SLC6A9, SLC71A2, SLC7A3, SLCO1B1, SLCO2B1, SLMAP, SLN, SLX4IP, SMAD3, SMAGP, SMAP1, SMARCA4, SMARCD2, SMG5, SMG7, SMIM15, SMIM19, SMN2, SMOC1,
SMOC2, SMPDL3A, SMU1, SMUG1, SMURF1, SNRPB2, SNX16, SNX19, SNX24, SNX33, SORCS1, SPAG16, SPANXB1, SPANXD, SPATA9, SPCS1, SPG7, SPNS2, SPOP, SPOUT1, SPPL3, SPSB1, SPTSSA, SPX, SREBF1,
SREBF2, SRGN, SRPK1, SRRM1, SSBP2, SSBP3, SSMEM1, SSNA1, SSR2, SSTR2, SSU72, ST14, ST6GAL1, ST6GALNAC2, ST6GALNAC6, STAC3, STAU2, STK40, STON1, STRN4, STX17, STX5, SULF2, SUMF1, SUPT20H,
SVBP, SYCE3, SYF2, SYNM, SYT5, SYT6, TAAR1, TAB2, TACR2, TADA3, TAF11, TAF1C, TAGLN, TAGLN2, TAGLN3, TAS1R1, TBC1D1, TBX10, TBX19, TCAIM, TCEA3, TCEAL4, TCEAL8, TCEAL9, TCF25,
TCTN3, TDG, TDP2, TDRD12, TEAD1, TENT2, TENT5B, TERB2, TEX13B, TEX14, TEX2, TEX261, TFCP2, TFDP1, TFE3, TFF3, TG, TGFBR1, TGFBR2, TGM1, TGOLN2, THBS3, THOC2, THOC3, TIFA,
TIMM10, TIMM17A, TINF2, TKTL2, TLCD3A, TLE1, TLE4, TLE5, TLK1, TLK2, TLX3, TM7SF2, TM7SF3, TMA7, TMBIM4, TMC2, TMEM101, TMEM106B, TMEM106C, TMEM117, TMEM123, TMEM128, TMEM134, TMEM135, TMEM147,
TMEM14A, TMEM14B, TMEM156, TMEM167A, TMEM167B, TMEM176A, TMEM179B, TMEM18, TMEM184A, TMEM200A, TMEM203, TMEM214, TMEM215, TMEM219, TMEM230, TMEM233, TMEM248, TMEM266, TMEM35B, TMEM54, TMEM59, TMEM63B, TMEM80, TMEM9, TMEM94,
TMEM9B, TMIGD1, TMPRSS11A, TMPRSS2, TMPRSS3, TMUB2, TNFAIP2, TNFSF10, TNFSF15, TNFSF18, TNFSF4, TNKS2, TNNC1, TNXB, TOMM20, TOMM6, TOMM7, TOR1AIP2, TP53INP2, TPI1, TPM3, TPRG1L, TRAM1, TRAPPC1, TRAPPC12,
TRAPPC2L, TRIB1, TRIM29, TRIM49C, TRIM67, TRIM7, TRIM72, TRIML2, TRIP4, TRIR, TRPA1, TRPC4AP, TSC2, TSC22D1, TSC22D3, TSEN34, TSPAN13, TSPAN17, TSPAN18, TSPAN3, TSPAN31, TSPAN32, TSPAN4, TSPAN5, TSPAN6,
TSPAN7, TSR3, TTC17, TTC19, TTC9, TUFM, TULP2, TUT1, TVP23A, TXLNA, TXNL4A, TYRO3, U2AF1, U2SURP, UAP1, UBALD2, UBE2A, UBE2B, UBE2J2, UBE2L6, UBE2Q1, UBE2Q2, UBE2R2, UBE3B, UBL5,
UBN1, UBP1, UCK1, UCK2, UCN3, UGCG, UNG, UPK1A, UPK3B, UQCRC1, URI1, URM1, USF2, USP11, USP19, USP21, USP22, USP4, USP44, USP5, USP6NL, USP8, UTP11, UTS2B, UVRAG,
VARS1, VCP, VEGFB, VGLL4, VIM, VOPP1, VPS39, VSIG4, VWA2, VWF, WASHC3, WBP1L, WBP2, WDR43, WDR6, WDR74, WDR83OS, WEE2, WFDC1, WFDC2, WIPF1, WIPI2, WLS, WNT5B, WRNIP1,
WSB1, XPO6, XRCC6, XXYLT1, YAF2, YIF1A, YIPF1, YIPF3, YIPF5, YIPF6, YJU2B, YME1L1, YPEL3, YTHDC1, YTHDF1, YTHDF2, YWHAH, YWHAZ, YY1AP1, ZBTB16, ZBTB35, ZBTB4, ZBTB7B, ZBTB7C, ZC3H7B,
ZCCHC17, ZCRB1, ZDHHC12, ZDHHC13, ZDHHC23, ZDHHC6, ZEB2, ZER1, ZFAND2B, ZFAND3, ZFHX4, ZFP36, ZFP36L1, ZFR, ZFYVE21, ZG16B, ZHX1, ZMYM2, ZMYND10, ZNF106, ZNF280A, ZNF280D, ZNF296, ZNF32, ZNF385A,
ZNF431, ZNF474, ZNF488, ZNF530, ZNF561, ZNF562, ZNF593, ZNF624, ZNF628, ZNF660, ZNF664, ZNF667, ZNF692, ZNF695, ZNF70, ZNF706, ZNF709, ZNF792, ZNF80, ZNHIT1, ZNHIT3, ZRANB2, ZSCAN18, ZSCAN20, ZSCAN22,
ZSWIM8

Gene list: ESOPHAGUS
